Organism: Danio rerio
Source: FishEnrichr library Phenotype GeneRIF Predicted zscore
Set type: genes predicted for the term from their co-expression with genes already linked to it

Genes (56):
aurka aurkb bhlha15 bmb bmi1a bmp15 buc ca15b caprin2 cat cnp cyp11a1.1 cyp19a1a dtl eepd1 elavl2 epcam fdx1b gapdh gata2b gdf3 gfap grip2a hells mespba
mid1ip1l mkks mos mt2 ncaph ninl ntn4 p2rx4a pdcd2 pdx1 pgr pitpnaa plk1 prmt6 pth1a pwp2h rtn4a sass6 selenoh slc25a25a smn1 smyd5 sod1 unga utp4
vtg1 wnt8a zar1 zgc:113210 zp2.5 zp3

Gene set: ovarian follicle stage II
